N,N-Dimethyladenine
Homo sapiens, Probes & Drugs

Targets (12):
- AURKA (aurora kinase A): biochemical pActivity 5.4
- CCNE1 (cyclin E1): biochemical pActivity 5.96
- CDK2 (cyclin dependent kinase 2): biochemical pActivity 5.96
- CHEK1 (checkpoint kinase 1): biochemical pActivity 4.9
- CHEK2 (checkpoint kinase 2): biochemical pActivity 5.4
- LRRK2 (leucine rich repeat kinase 2): biochemical pActivity 5.66
- MARK2 (microtubule affinity regulating kinase 2): biochemical pActivity 5.1
- MARK3 (microtubule affinity regulating kinase 3): biochemical pActivity 5.3
- PDPK1 (3-phosphoinositide dependent protein kinase 1): biochemical pActivity 5.1
- PRKACA (protein kinase cAMP-activated catalytic subunit alpha): biochemical pActivity 4.8
- PRKCD (protein kinase C delta): biochemical pActivity 4.9
- RPS6KA3 (ribosomal protein S6 kinase A3): biochemical pActivity 5.3
